CUGCAGA
Gallus gallus, miEAA, miRBase Seed family mature

microRNAs (4):
gga-miR-12232-5p, gga-miR-6605-5p, gga-miR-12261-3p, gga-miR-7482-3p
